regulation of transport
Gallus gallus, Gene Ontology annotations

Any process that modulates the frequency, rate or extent of the directed movement of substances (such as macromolecules, small molecules, ions) into, out of or within a cell, or between cells, by means of some agent such as a transporter or pore.

Identifier: GO:0051049
Parent terms: is a regulation of localization
Regulates: regulates transport
Child terms with annotated genes: regulation of phosphate transport (2); regulation of endocytosis (122); regulation of nucleobase-containing compound transport (10); regulation of lipid transport (71); regulation of intracellular transport (131); regulation of organic acid transport (21); regulation of transmembrane transport (129); regulation of monoatomic ion transport (133); regulation of secretion (258); positive regulation of transport (358); negative regulation of transport (159); regulation of protein transport (191); regulation of neurotransmitter transport (40); regulation of amine transport (14); regulation of vesicle-mediated transport (188); regulation of peptide transport (78); regulation of transepithelial transport (1); regulation of mitochondrial outer membrane permeabilization involved in apoptotic signaling pathway (8); regulation of synaptic vesicle transport (2); regulation of synaptic vesicle recycling (7); regulation of renal water transport (1)
Aspect: biological process
Further genes annotated only to more specific terms: 696
Evidence codes: IEA electronic annotation

Genes annotated directly: involved in, IEA (14):
GSG1L2 P2RX7 ABL1 PINK1 KCNQ1 EGF BAK1 CHD7 CACNA1F LEPR TSSC1 CRHR1 VPS35 GSG1L
